GLI1 17442700 ChIP-ChIP MESCs Mouse
Mus musculus, Enrichr library ChEA 2022

Study: PMID:17442700
Set type: target genes near binding peaks of a transcription factor in ChIP experiments
Resource: https://maayanlab.cloud/chea3/

Genes (44):
Astn2, Bnc2, C6, Cdh7, Cdh8, Cftr, Csnk1g3, Dcbld1, Fhit, Fhl1, Gopc, Gpc3, Gripap1, Gzmb, Hhip, Hs6st2, Huwe1, Kcnd3, Lamp3, Ncam1, Nkx2-3, Nme6, Npas3, Nt5c1b, Ntng2,
Pabpc5, Pde4b, Phf21a, Pigt, Pitpnb, Prkag1, Prkce, Rai14, Rgma, Robo2, Ror1, Slc10a2, Slc16a4, Slc39a10, Terf1, Trps1, Unc5d, Utrn, Zswim2
